Relations of Homo sapiens SF3B6 in curated interaction databases, through Pathway Commons

SF3B6 interacts with AAR2 (BioGRID) [PMID 28515276]; AGO1 (IntAct) [PMID 17932509]; AGO3 (IntAct/BioGRID) [PMID 19167051]; APP (BioGRID) [PMID 21832049]; ARHGAP23 (BioGRID) [PMID 32203420]; ARHGAP26 (IntAct/BioGRID) [PMID 32203420]; ARMC7 (IntAct) [PMID 33509932]; ATG16L1 (BioGRID) [PMID 30196744]; ATXN3 (BioGRID) [PMID 30455355]; BCAP31 (IntAct/BioGRID) [PMID 30021884]; BCAS2 (BioGRID) [PMID 22939629]; BUD13 (IntAct) [PMID 33509932]; CAND1 (IntAct/BioGRID) [PMID 21145461]; CCDC97 (IntAct/BioGRID) [PMID 26344197, 28514442, 33961781, 35271311]; CCNF (BioGRID) [PMID 33729478, 36114006]; CDC5L (IntAct/BioGRID) [PMID 20467437, 29395067, 33509932]; CHD3 (BioGRID) [PMID 28977666]; CHD4 (BioGRID) [PMID 28977666]; CHERP (HPRD) [PMID 12234937]; CHMP4C (BioGRID) [PMID 31586073]; CIC (BioGRID) [PMID 29844126]; CLEC16A (BioGRID) [PMID 36538041]; COX15 (IntAct/BioGRID) [PMID 29128334]; CRIPT (IntAct) [PMID 33509932]; CRNKL1 (IntAct) [PMID 33509932].
SF3B6 interacts with CTBP1 (IntAct) [PMID 31041561]; CTDP1 (IntAct/BioGRID) [PMID 31240132]; CUL7 (BioGRID) [PMID 24711643]; CWC15 (IntAct) [PMID 33509932]; CWC22 (IntAct) [PMID 33509932]; CWC27 (IntAct) [PMID 33509932]; CYLD (BioGRID) [PMID 27591049]; DCPS (BioGRID) [PMID 29478914]; DDX42 (BioGRID/HPRD) [PMID 12234937, 35271311, 35831314]; DDX46 (BioGRID) [PMID 35831314]; DHX15 (IntAct/BioGRID/HPRD) [PMID 12234937, 15146077, 22939629, 29021621, 35831314]; DHX16 (IntAct) [PMID 33509932]; DLD (IntAct/BioGRID) [PMID 29128334]; DLST (IntAct/BioGRID) [PMID 29128334]; DNAJC8 (BioGRID/HPRD) [PMID 12234937, 33957083, 35271311]; DNM1L (IntAct/BioGRID) [PMID 29128334]; DOT1L (BioGRID) [PMID 35850772]; DYRK3 (IntAct/BioGRID) [PMID 32707033]; EED (BioGRID) [PMID 24457600]; EFTUD2 (IntAct/BioGRID) [PMID 22939629, 28515276, 33509932]; EP300 (BioGRID) [PMID 30110629]; ERBB3 (IntAct/BioGRID) [PMID 31980649]; ESR1 (IntAct/BioGRID) [PMID 31527615]; ESR2 (BioGRID) [PMID 29509190]; FANCD2 (BioGRID) [PMID 31180492].
SF3B6 interacts with FN1 (IntAct/BioGRID) [PMID 19738201]; FOXA1 (BioGRID) [PMID 30572598]; FTSJ3 (BioGRID) [PMID 22939629]; GPATCH11 (BioGRID) [PMID 35271311]; GPKOW (IntAct) [PMID 33509932]; HBS1L (HPRD) [PMID 12234937]; HDLBP (BioGRID) [PMID 36244648]; HEXIM1 (BioGRID) [PMID 29845934]; HMG20B (BioGRID) [PMID 35831314]; HNRNPA1 (BioGRID) [PMID 22939629]; HSD17B10 (IntAct/BioGRID) [PMID 29128334]; HSPA1A (BioGRID) [PMID 32687490]; HSPA1B (BioGRID) [PMID 32687490]; HSPA7 (BioGRID) [PMID 32687490]; HSPD1 (BioGRID/HPRD) [PMID 12234937, 35831314]; HTATSF1 (BioGRID) [PMID 35271311]; IFITM3 (HPRD) [PMID 12234937]; IFT22 (IntAct/BioGRID) [PMID 27173435]; IKBKE (IntAct) [PMID 17353931]; ILF3 (BioGRID) [PMID 22939629]; ITFG1 (BioGRID) [PMID 25437307]; ITGA4 (BioGRID) [PMID 22623428]; JCHAIN (BioGRID) [PMID 35271311]; JUN (IntAct) [PMID 25609649]; KDM4D (IntAct/BioGRID) [PMID 24981860].
SF3B6 interacts with KIF14 (BioGRID) [PMID 31586073]; KIF23 (BioGRID) [PMID 31586073]; LAMP2 (BioGRID) [PMID 22939629]; LARP7 (BioGRID) [PMID 29845934]; LATS1 (BioGRID) [PMID 35941108]; LINC-PINT (IntAct) [PMID 30367041]; LMNB1 (BioGRID) [PMID 35271311]; LRRK2 (IntAct) [PMID 31046837]; MAP4K2 (BioGRID) [PMID 32640226]; MAPT (IntAct) [PMID 35063084]; MCC (IntAct) [PMID 17353931]; MCM9 (BioGRID) [PMID 26300262, 26870752]; MEN1 (BioGRID) [PMID 35850772]; MOB3C (BioGRID) [PMID 37536630]; MST1R (IntAct/BioGRID) [PMID 35384245]; MYC (BioGRID) [PMID 29467282, 35013218, 36424410]; MYCN (BioGRID) [PMID 35013218]; NFKB1 (BioGRID) [PMID 27609421]; NFX1 (BioGRID) [PMID 31059266]; NGEF (BioGRID) [PMID 32203420]; NR2C2 (BioGRID) [PMID 30463901]; NRG1 (HPRD) [PMID 12234937]; NUDCD2 (BioGRID) [PMID 32665550]; NUPR1 (BioGRID) [PMID 32780723]; OTULIN (BioGRID) [PMID 36398858].
SF3B6 interacts with P4HA1 (BioGRID) [PMID 35271311]; PAK4 (IntAct) [PMID 29100370]; PAN2 (BioGRID) [PMID 23398456]; PCNP (BioGRID) [PMID 35271311]; PDCD7 (HPRD) [PMID 15146077]; PHB1 (BioGRID) [PMID 27025967]; PHF5A (IntAct/BioGRID/HPRD) [PMID 12234937, 22939629, 24981860, 27720643, 33509932, 33961781 and 1 more]; PHLDA3 (IntAct) [PMID 17353931]; PINX1 (IntAct) [PMID 17353931]; PLEKHA4 (BioGRID) [PMID 31091453]; PLRG1 (IntAct) [PMID 33509932]; PPIL2 (IntAct) [PMID 33509932]; PPP4C (BioGRID) [PMID 35271311]; PPP4R2 (IntAct/BioGRID) [PMID 28330616, 35271311]; PPP4R3A (BioGRID) [PMID 35271311]; PRKAB1 (IntAct) [PMID 17353931]; PRKDC (BioGRID) [PMID 22939629]; PRPF19 (BioGRID) [PMID 22939629]; PRPF8 (IntAct/BioGRID) [PMID 22939629, 28515276, 33509932, 35831314]; PSME3 (BioGRID) [PMID 29934401]; PUF60 (BioGRID) [PMID 22939629, 35831314]; PYHIN1 (BioGRID) [PMID 28077445]; RAF1 (BioGRID) [PMID 36244648]; RAN (BioGRID) [PMID 22939629]; RBM17 (BioGRID/HPRD) [PMID 12234937, 35831314].
SF3B6 interacts with RBM39 (BioGRID) [PMID 28302793, 35271311]; RBM48 (IntAct) [PMID 33509932]; RBMX (BioGRID) [PMID 22939629]; RBMX2 (IntAct) [PMID 33509932]; RCC1 (BioGRID) [PMID 22939629]; RNF113A (IntAct) [PMID 33509932]; RNPC3 (BioGRID) [PMID 35271311]; RPL4 (BioGRID) [PMID 34133714]; RPS11 (BioGRID) [PMID 22939629]; RPS24 (BioGRID) [PMID 22939629]; RTCA (IntAct) [PMID 17353931]; S100A9 (BioGRID) [PMID 22939629]; SAFB (BioGRID) [PMID 26344197]; SART1 (BioGRID) [PMID 22939629]; SCNM1 (IntAct/BioGRID) [PMID 33509932, 35271311]; SF1 (IntAct) [PMID 26420826]; SF3A1 (BioGRID/HPRD) [PMID 12234937, 35271311, 35831314]; SF3A2 (IntAct/BioGRID/HPRD) [PMID 12234937, 17332742, 35271311, 35831314]; SF3A3 (BioGRID) [PMID 24981860, 35271311, 35831314]; SF3B1 (BIND/IntAct/DIP/BioGRID/HPRD) [PMID 11500380, 12234937, 15146077, 16432215, 22365833, 22939629 and 7 more]; SF3B2 (IntAct/BioGRID) [PMID 22939629, 24981860, 26344197, 33509932, 35271311, 35831314]; SF3B3 (IntAct/BioGRID/HPRD) [PMID 12234937, 22939629, 24981860, 26344197, 27720643, 33509932 and 2 more]; SF3B4 (IntAct/BioGRID/HPRD) [PMID 12234937, 22939629, 24981860, 26344197, 33509932, 35271311 and 1 more]; SF3B5 (IntAct/BioGRID/HPRD) [PMID 12234937, 22939629, 24981860, 26344197, 27720643, 33509932 and 2 more]; SKIC8 (BioGRID) [PMID 35271311].
SF3B6 interacts with SLC4A1AP (BioGRID) [PMID 35271311]; SMNDC1 (IntAct/BioGRID/HPRD) [PMID 12234937, 17353931, 35831314]; SNIP1 (IntAct/BioGRID) [PMID 30404004, 33509932]; SNRNP200 (IntAct) [PMID 33509932]; SNRNP25 (BioGRID) [PMID 35271311]; SNRNP35 (HPRD) [PMID 15146077]; SNRNP40 (IntAct/BioGRID) [PMID 33509932, 37689310]; SNRNP48 (BioGRID) [PMID 35271311]; SNRPA (BioGRID) [PMID 35271311]; SNRPA1 (BioGRID/HPRD) [PMID 12234937, 22939629, 24981860, 33961781, 35271311, 35831314]; SNRPB (IntAct/BioGRID/HPRD) [PMID 12234937, 33509932, 35271311, 35831314]; SNRPB2 (BioGRID/HPRD) [PMID 12234937, 22939629, 33961781, 35271311, 35831314]; SNRPC (BioGRID) [PMID 35271311]; SNRPD1 (IntAct/BioGRID/HPRD) [PMID 12234937, 15146077, 22939629, 33509932, 35271311, 35831314]; SNRPD2 (IntAct/BioGRID/HPRD) [PMID 12234937, 15146077, 22939629, 33509932, 35271311, 35831314]; SNRPD3 (IntAct/BioGRID/HPRD) [PMID 12234937, 15146077, 33509932, 35831314]; SNRPE (IntAct/BioGRID/HPRD) [PMID 12234937, 15146077, 28514442, 33509932, 33961781, 35271311 and 1 more]; SNRPF (IntAct/BioGRID/HPRD) [PMID 15146077, 33509932, 35271311]; SNRPG (IntAct/BioGRID/HPRD) [PMID 12234937, 15146077, 28514442, 33509932, 33961781]; SNRPGP15 (IntAct) [PMID 28514442]; SNW1 (IntAct/BioGRID) [PMID 20467437, 33509932]; SON (BioGRID) [PMID 22939629]; SOS2 (BioGRID) [PMID 32203420]; SPRTN (BioGRID) [PMID 33567341]; SRP54 (BioGRID) [PMID 22939629].
SF3B6 interacts with SRP9 (BioGRID) [PMID 35271311]; SRRM1 (IntAct) [PMID 33509932]; SRRM2 (IntAct) [PMID 33509932]; SRSF1 (BioGRID/HPRD) [PMID 12234937, 35831314]; SRSF11 (BioGRID) [PMID 22939629]; SRSF5 (BioGRID) [PMID 22939629]; SRSF7 (BioGRID) [PMID 22939629]; SUGP1 (BioGRID) [PMID 35271311]; SUZ12 (BioGRID) [PMID 24457600]; TAGLN (IntAct) [PMID 32774160]; THOC6 (BioGRID) [PMID 22939629]; THRAP3 (BioGRID) [PMID 22939629]; TIPARP (BioGRID) [PMID 35439318]; TNIK (IntAct) [PMID 17353931]; TNIP2 (BioGRID) [PMID 27609421]; TOP1 (BioGRID) [PMID 22939629]; TPBG (BioGRID) [PMID 22939629]; TPR (BioGRID) [PMID 22939629]; TRA2A (BioGRID) [PMID 22939629]; TRAP1 (HPRD) [PMID 12234937]; TRIM14 (BioGRID) [PMID 29053956]; TRIM55 (BioGRID) [PMID 22939629]; TRIM67 (BioGRID) [PMID 36215168]; TTC33 (BioGRID) [PMID 24981860, 35271311]; U2AF1 (BioGRID) [PMID 22939629].
SF3B6 interacts with U2AF2 (BioGRID) [PMID 22939629, 27720643, 35831314]; U2SURP (BioGRID/HPRD) [PMID 12234937, 35831314]; UBE2O (BioGRID) [PMID 36273042]; UFL1 (BioGRID) [PMID 32807901]; USP39 (BioGRID) [PMID 22939629]; UTP14A (BioGRID) [PMID 22939629]; VCAM1 (IntAct/BioGRID) [PMID 19738201, 22623428]; VDAC1 (IntAct/BioGRID) [PMID 29128334]; VHL (IntAct) [PMID 17353931]; VIRMA (BioGRID) [PMID 29507755]; VTN (BioGRID) [PMID 22939629]; WDR18 (BioGRID) [PMID 22939629]; WDR5 (BioGRID) [PMID 33022573]; WWOX (BioGRID) [PMID 24550385]; XRCC1 (IntAct/BioGRID) [PMID 26496610]; YBX1 (BioGRID) [PMID 35831314]; ZC3H18 (IntAct/BioGRID) [PMID 22939629, 29298432]; ZCRB1 (BioGRID) [PMID 35271311]; ZDHHC5 (IntAct) [PMID 31402609]; ZFAND4 (IntAct/BioGRID) [PMID 30021884]; ZNF326 (BioGRID) [PMID 22939629]; ZRANB1 (BioGRID) [PMID 35944360]; ZRSR2 (BioGRID/HPRD) [PMID 15146077, 35271311].
SF3B6 is in a complex with ACIN1 (CORUM) [PMID 12226669]; ALYREF (CORUM) [PMID 12226669]; AQR (CORUM) [PMID 12226669]; BCAS2 (CORUM) [PMID 12226669]; BUD13 (IntAct/CORUM) [PMID 12226669, 14681455, 30765414, 31744343]; BUD31 (CORUM) [PMID 12226669]; CACTIN (CORUM) [PMID 12226669]; CD2BP2 (CORUM) [PMID 12226669]; CDC40 (CORUM) [PMID 12226669]; CDC5L (CORUM) [PMID 12226669]; CDK12 (CORUM) [PMID 12226669]; CFAP20 (CORUM) [PMID 12226669]; CHERP (CORUM) [PMID 12234937]; CIRBP (CORUM) [PMID 12226669]; CPSF6 (CORUM) [PMID 12226669]; CRNKL1 (CORUM) [PMID 12226669]; CTNNBL1 (CORUM) [PMID 12226669]; CWC15 (CORUM) [PMID 12226669]; CWC22 (CORUM) [PMID 12226669]; DDX17 (CORUM) [PMID 12226669]; DDX23 (CORUM) [PMID 12226669]; DDX39B (CORUM) [PMID 12226669]; DDX3X (CORUM) [PMID 12226669]; DDX41 (CORUM) [PMID 12226669]; DDX42 (CORUM) [PMID 12234937].
SF3B6 is in a complex with DDX46 (IntAct/CORUM) [PMID 12226669, 12234937, 14681455, 30765414, 31744343]; DDX5 (CORUM) [PMID 12226669]; DHX15 (CORUM) [PMID 12226669, 12234937, 15146077]; DHX16 (CORUM) [PMID 12226669]; DHX38 (CORUM) [PMID 12226669]; DHX8 (CORUM) [PMID 12226669]; DHX9 (CORUM) [PMID 12226669]; DNAJC8 (CORUM) [PMID 12226669, 12234937]; EFTUD2 (CORUM) [PMID 12226669]; EIF4A3 (CORUM) [PMID 12226669]; ESS2 (CORUM) [PMID 12226669]; HMG20B (CORUM) [PMID 12234937]; HSPD1 (CORUM) [PMID 12234937]; HTATSF1 (IntAct/CORUM) [PMID 12226669, 14681455, 30765414, 31744343]; IGF2BP3 (CORUM) [PMID 12226669]; IK (CORUM) [PMID 12226669]; ISY1 (CORUM) [PMID 12226669]; LSM2 (CORUM) [PMID 12226669]; LSM3 (CORUM) [PMID 12226669]; LSM4 (CORUM) [PMID 12226669]; LSM6 (CORUM) [PMID 12226669]; LSM7 (CORUM) [PMID 12226669]; LUC7L3 (CORUM) [PMID 12226669]; MAGOH (CORUM) [PMID 12226669]; MFAP1 (CORUM) [PMID 12226669].
SF3B6 is in a complex with MOV10 (CORUM) [PMID 12226669]; MTREX (CORUM) [PMID 12226669]; NCBP1 (CORUM) [PMID 12226669]; NCBP2 (CORUM) [PMID 12226669]; NUDT21 (CORUM) [PMID 12226669]; PABPC1 (CORUM) [PMID 12226669]; PAXBP1 (CORUM) [PMID 12226669]; PDCD7 (CORUM) [PMID 15146077]; PHF5A (IntAct/CORUM) [PMID 12234937, 14681455, 27720643, 30765414, 31744343, 32140746]; PLRG1 (CORUM) [PMID 12226669]; PPIE (CORUM) [PMID 12226669]; PPIH (CORUM) [PMID 12226669]; PPIL1 (CORUM) [PMID 12226669]; PPIL2 (CORUM) [PMID 12226669]; PPIL3 (CORUM) [PMID 12226669]; PPM1G (CORUM) [PMID 12226669]; PPWD1 (CORUM) [PMID 12226669]; PRP4K (CORUM) [PMID 12226669]; PRPF18 (CORUM) [PMID 12226669]; PRPF19 (CORUM) [PMID 12226669]; PRPF3 (CORUM) [PMID 12226669]; PRPF31 (CORUM) [PMID 12226669]; PRPF4 (CORUM) [PMID 12226669]; PRPF40A (CORUM) [PMID 12226669]; PRPF6 (CORUM) [PMID 12226669].
SF3B6 is in a complex with PRPF8 (CORUM) [PMID 12226669, 15146077]; PUF60 (CORUM) [PMID 12226669, 12234937]; RBM15 (CORUM) [PMID 12226669]; RBM17 (CORUM) [PMID 12226669, 12234937]; RBM22 (CORUM) [PMID 12226669]; RBM25 (CORUM) [PMID 12226669]; RBM39 (CORUM) [PMID 12226669]; RBM8A (CORUM) [PMID 12226669]; RBMX2 (IntAct) [PMID 14681455, 30765414, 31744343]; RNPC3 (CORUM) [PMID 15146077]; RNPS1 (CORUM) [PMID 12226669]; SART1 (CORUM) [PMID 12226669]; SF1 (CORUM) [PMID 12226669]; SF3A1 (IntAct/CORUM) [PMID 12226669, 12234937, 14681455, 30765414, 31744343]; SF3A2 (IntAct/CORUM) [PMID 12226669, 12234937, 14681455, 30765414, 31744343]; SF3A3 (IntAct/CORUM) [PMID 12226669, 12234937, 14681455, 30765414, 31744343]; SF3B1 (IntAct/CORUM) [PMID 12226669, 12234937, 14681455, 15146077, 27720643, 30765414 and 2 more]; SF3B2 (IntAct/CORUM) [PMID 12226669, 12234937, 14681455, 15146077, 27720643, 30765414 and 2 more]; SF3B3 (IntAct/CORUM) [PMID 12226669, 12234937, 14681455, 15146077, 27720643, 30765414 and 2 more]; SF3B4 (IntAct/CORUM) [PMID 12226669, 12234937, 14681455, 15146077, 27720643, 30765414 and 2 more]; SF3B5 (IntAct/CORUM) [PMID 12234937, 14681455, 15146077, 27720643, 30765414, 31744343 and 1 more]; SLU7 (CORUM) [PMID 12226669]; SMNDC1 (CORUM) [PMID 12226669, 12234937]; SMU1 (CORUM) [PMID 12226669]; SNIP1 (IntAct) [PMID 14681455, 30765414, 31744343].
SF3B6 is in a complex with SNRNP200 (CORUM) [PMID 12226669]; SNRNP25 (CORUM) [PMID 15146077]; SNRNP27 (CORUM) [PMID 12226669]; SNRNP35 (CORUM) [PMID 15146077]; SNRNP40 (CORUM) [PMID 12226669]; SNRNP48 (CORUM) [PMID 15146077]; SNRNP70 (CORUM) [PMID 12226669]; SNRPA (CORUM) [PMID 12226669]; SNRPA1 (IntAct/CORUM) [PMID 12226669, 12234937, 14681455, 30765414, 31744343]; SNRPB (IntAct/CORUM) [PMID 12226669, 12234937, 14681455, 15146077, 30765414, 31744343]; SNRPB2 (IntAct/CORUM) [PMID 12226669, 12234937, 14681455, 30765414, 31744343]; SNRPC (CORUM) [PMID 12226669]; SNRPD1 (IntAct/CORUM) [PMID 12226669, 12234937, 14681455, 15146077, 30765414, 31744343]; SNRPD2 (IntAct/CORUM) [PMID 12226669, 12234937, 14681455, 15146077, 30765414, 31744343]; SNRPD3 (IntAct/CORUM) [PMID 12226669, 12234937, 14681455, 15146077, 30765414, 31744343]; SNRPE (IntAct/CORUM) [PMID 12226669, 12234937, 14681455, 15146077, 30765414, 31744343]; SNRPF (IntAct/CORUM) [PMID 12226669, 12234937, 14681455, 15146077, 30765414, 31744343]; SNRPG (IntAct/CORUM) [PMID 12226669, 12234937, 14681455, 15146077, 30765414, 31744343]; SNU13 (CORUM) [PMID 12226669]; SNW1 (CORUM) [PMID 12226669]; SPEN (CORUM) [PMID 12226669]; SRRM1 (CORUM) [PMID 12226669]; SRRM2 (CORUM) [PMID 12226669]; SRRT (CORUM) [PMID 12226669]; SRSF1 (CORUM) [PMID 12226669, 12234937].
SF3B6 is in a complex with SRSF11 (CORUM) [PMID 12226669]; SRSF2 (CORUM) [PMID 12226669]; SRSF3 (CORUM) [PMID 12226669]; SRSF4 (CORUM) [PMID 12226669]; SRSF5 (CORUM) [PMID 12226669]; SRSF6 (CORUM) [PMID 12226669]; SRSF7 (CORUM) [PMID 12226669]; SRSF9 (CORUM) [PMID 12226669]; SYF2 (CORUM) [PMID 12226669]; TCERG1 (CORUM) [PMID 12226669]; TFIP11 (CORUM) [PMID 12226669]; THOC1 (CORUM) [PMID 12226669]; THOC2 (CORUM) [PMID 12226669]; THOC3 (CORUM) [PMID 12226669]; THOC5 (CORUM) [PMID 12226669]; THOC6 (CORUM) [PMID 12226669]; THOC7 (CORUM) [PMID 12226669]; TRA2B (CORUM) [PMID 12226669]; TRAP1 (CORUM) [PMID 12234937]; TRIR (CORUM) [PMID 12226669]; TXNL4A (CORUM) [PMID 12226669]; U2AF1 (CORUM) [PMID 12226669, 12234937]; U2AF2 (CORUM) [PMID 12226669, 12234937]; U2SURP (CORUM) [PMID 12226669, 12234937]; USP39 (CORUM) [PMID 12226669].
SF3B6 is in a complex with VIRMA (CORUM) [PMID 12226669]; WBP11 (CORUM) [PMID 12226669]; WTAP (CORUM) [PMID 12226669]; XAB2 (CORUM) [PMID 12226669]; YBX1 (CORUM) [PMID 15146077]; ZCRB1 (CORUM) [PMID 15146077]; ZMAT5 (CORUM) [PMID 15146077]; ZNF207 (CORUM) [PMID 12226669]; ZRSR2 (CORUM) [PMID 15146077].